GO term: negative regulation of DNA recombination
Species: Danio rerio
Database: Gene Ontology annotations
Description: Any process that stops, prevents, or reduces the frequency, rate or extent of DNA recombination.
Identifier: GO:0045910
Synonyms: down regulation of DNA recombination; down-regulation of DNA recombination; downregulation of DNA recombination
Parent terms: is a regulation of DNA recombination; is a negative regulation of DNA metabolic process
Regulates: negatively regulates DNA recombination
Child terms with annotated genes: negative regulation of mitotic recombination (3); negative regulation of DNA recombination at telomere (2); negative regulation of double-strand break repair via homologous recombination (7)
Aspect: biological process
Evidence codes: IBA biological aspect of ancestor

Genes annotated directly: involved in, IBA (6):
- zgc:110216 (zgc:110216)
- si:ch73-368j24.11 (si:ch73-368j24.11)
- h1l1 (H1 linker histone-like 1)
- rtel1 (regulator of telomere elongation helicase 1)
- si:dkey-23a13.17 (si:dkey-23a13.17)
- si:ch73-368j24.12 (si:ch73-368j24.12)

Further genes annotated to more specific terms (11):
- blm (BLM RecQ like helicase)
- cgasa (cyclic GMP-AMP synthase a)
- firrm (fignl1 interacting regulator of recombination and mitosis)
- helb (DNA helicase B)
- klhl15 (kelch like family member 15)
- parpbp (PARP1 binding protein)
- polq (polymerase (DNA directed), theta)
- recql5 (RecQ helicase-like 5)
- terf2 (telomeric repeat binding factor 2)
- terf2ip (telomeric repeat binding factor 2, interacting protein)
- tp53bp1 (tumor protein p53 binding protein, 1)
